# HB33 (AT1G75240) (part 1 of 5)

Organism: Arabidopsis thaliana
Source: AGRIS AtRegNet

DAP-seq targets, PMID 27203113 (12181):
GSL09, AT1G63880, AT5G17110, AT4G30970, AT3G13433, AT3G26935, HSI2, AT3G14330, AT5G60978, AT1G66360, AT1G13930, IBH1, AT4G05430, BGLU42, HCA2, RPL15, scpl21, AT1G34330, AT5G26320, AT5G39230, AT5G27220, AT3G15536, AT1G52550, AT1G36110, AT1G69485,
AT5G30450, AT4G17070, AT3G09930, AT4G30800, AT2G35730, AT5G10070, NPR3, EMB1025, AT4G24200, MAB1, AT1G52191, AT5G11600, SPT16, BCAT3, FAC1, AT5G35918, AT4G17612, AT4G01995, AT5G24220, AT1G15400, AT4G38820, AT5G50890, PCAP1, PI, AT5G02160,
AT2G27535, AT5G65380, AT3G58210, AT1G80831, AT1G07280, AT2G04580, IDD4, AT1G19310, AGL13, AT3G43657, AT2G13900, AT3G54290, AT2G28620, AT4G10220, RMA1, AT5G10990, AT1G47786, BCE2, AT3G56880, SUC9, AT3G17380, AT2G29030, SCPL45, SARK, SEP2,
AT4G07515, AT2G05240, AT1G31310, AT3G42646, AT4G34380, MEE55, SZF1, AT3G53550, GRF11, PHT4;5, AT1G04480, AT3G13040, GBF6, AT1G73570, smB, AT3G43573, VAMP712, AT5G35480, NDL2, AT4G06636, CYCJ18, AT1G31780, AT3G13670, AT5G60390, AT4G20080,
AT1G10000, AT5G24155, EMB1075, SHV3, CESA2, TRM15, WEB1, AT4G19980, MET1, AT1G42240, AT5G40300, RIN4, AT5G28698, AT5G53750, AT5G34810, GSL12, AT4G03340, AT1G31530, HB53, AT1G77190, PIL2, GolS3, NAC046, AT5G02450, AT3G52920,
AT2G05670, AT5G08400, ARG1, AT1G60020, AT1G19320, ANTR2, AT1G07100, NHD1, TBL19, HIT1, CYCD7;1, AT4G32330, AT5G03050, LAZ5, AT1G23330, NCED4, LPR2, scpl35, AT3G22060, AT2G20390, AT2G03980, RBL10, PAP5, AT1G69790, AT4G35160,
AT4G05018, AT5G34861, AT1G26921, AGT2, ETR1, PAE1, AT1G42655, APS1, AT4G38050, EDA18, AT1G64910, AT3G25805, AT3G59730, SRO5, AT3G55190, AT1G49740, AT4G36560, AT3G31909, CYP86A7, GSTU13, AT3G42810, AT1G02550, AT4G18940, AT2G47500, CIPK23,
AT1G27040, AT5G58900, AT5G45120, AT5G59770, AT1G63740, AT1G52700, AT1G35210, ATBFRUCT1, PEN2, AT3G16700, CEN2, AT2G29830, AT1G72420, KING1, MYB122, APRR6, AT5G48605, WRKY24, AT1G50140, TED3, RLP56, AT2G35585, AT2G07030, AT5G02640, AT4G38900,
AT2G36280, AT4G29654, ATMAP65-6, AT3G58193, AT1G76878, AT1G73740, AT5G36297, AT5G11610, AT1G02870, AT1G31720, AT5G40790, AT1G11300, AT2G39400, NAC085, PG1, AT5G40275, AT1G19394, AT4G12731, STP11, AT2G40233, AT3G55840, AT1G80120, AT4G25070, AT1G67645, AT3G47510,
RR19, AT5G57830, AT5G51490, AT5G24650, AT1G10190, AT1G23350, AT5G43870, AT4G36520, TOE2, AT5G56160, AT3G58165, AMT1;3, AT2G06560, AT1G13780, AT4G23110, AT5G02580, ATN1, SPDS3, NAC075, CYP71B18, AT4G08876, AT5G28990, LPA1, HRGP1, AT4G11940,
AT2G31420, AT4G14470, SPA1, AT5G10620, MSR2, AT2G04590, RAP, AT1G60783, AT5G16230, AT1G30090, AT4G17260, AT2G22320, AT1G22410, AT2G27710, IAA7, AT1G55200, AT1G42470, PUP5, AT1G78070, TRFL9, AT3G30769, ARD4, AT3G43832, AT5G61605, AT1G43900,
AT2G35170, AT3G01870, AT2G04710, AT2G19460, TCP8, LP1, BGLU1, AT1G64190, AT2G14878, AT5G03490, AT2G41710, AT5G49465, AT5G11650, AT5G33380, AT4G07931, AT2G13115, AT5G60460, AT1G34250, AT3G23060, AT5G13140, AT1G09460, AT3G30460, ARF3, AT2G35470, WIN2,
AT4G05583, AT1G36925, AT5G50150, bZIP1, AT3G61826, AT1G13830, AT4G17850, EDA16, ASG3, CYP78A7, MKK3, AT5G60190, AT5G38760, AT3G30744, AT5G47310, AT4G00124, AT5G57655, AT1G15640, AT1G78750, CXE18, HA4, LACS9, CER10, AT3G62080, GATL2,
AT3G19690, GATA11, LSH2, AT1G62970, AT4G23590, STY46, AT3G19274, AT1G18130, AT1G75295, AT2G07730, AT1G12500, AT3G25210, AT1G57780, AT3G44262, AT3G59765, AT4G09950, AT3G29153, AT1G33670, AT1G26520, AT4G06616, ALDH11A3, AT4G31420, AT4G33620, AT1G17345, AT4G12060,
AT5G46295, AT5G26717, AT4G29570, ATCSA-1, AGD6, AT3G28960, AT3G55940, AT3G27390, AT4G08347, NAC061, BRX-LIKE3, AT2G47120, AT2G04037, AT1G06980, HRS1, NAP1;3, AT3G58080, LCR60, AT1G54650, AT3G10820, AT5G45360, BEL1, MIR319b, AT5G56350, SHI,
MAKR1, AT3G46350, PSB28, AT5G27930, PDK, AT1G32910, AT1G13360, AT5G24680, MIR825, AT1G26240, AT5G50170, SIS, SCO1, AT5G37920, AT1G66710, AT4G11990, AT3G32226, AT3G07400, SLP2, PCME, AT1G40074, WRKY28, AT3G57850, PSK6, BETAG4,
LAC10, AT5G34852, AT4G10603, AT1G40084, AT4G04745, EGY1, AT4G04790, AT5G35413, AT4G02317, AT1G49460, AT3G04150, AT3G42320, AT2G02960, AT1G72540, scpl48, QWRF2, AT5G14360, PANK1, AT1G02074, Iqd4, CCR4, HSFB2A, AT4G01530, AT1G73350, HAM4,
MIR172c, NDL1, FLA18, AT2G12630, AT3G60760, CYP79B3, RALFL4, AT1G03022, AT1G08870, AT2G05801, AT3G32240, CHX26, AT5G48430, AT2G23450, RABA6b, AT1G20970, AT2G37980, AT1G35663, RECQL2, PHT1;4, AT5G39250, AT1G21528, LSF1, XIG, AT5G45880,
AT3G22470, AT5G43640, AT2G12760, AT2G03920, PLL2, APS4, AT4G32480, AT1G78850, AT5G40920, AT5G11470, AT1G43715, AT5G50040, FLS2, AT5G13917, AT5G17340, ABF1, AT1G56120, AT5G12260, AT3G43180, HSFA6B, AT4G36750, AT4G08780, TTN1, NIP3;1, AT5G42850,
AT1G31163, AT3G32930, AT4G05250, MIR416, AT2G41670, AT2G17845, AT3G44190, MYB78, AT4G23120, AT1G27200, AT5G57785, AT1G51130, SC3, AT1G21200, CNGC18, AT3G50800, AT3G07730, AT1G13630, AT3G22230, AT1G75280, AT5G14330, DWF4, AT5G52580, AT4G16850, SHM4,
APY2, CPL2, LSM6A, AT1G30757, AT2G43470, EMB2813, AT5G49900, CHX3, AT1G29010, AT3G42083, AT4G06700, AT5G34871, AT3G12130, SK19, AT3G44091, AT3G28670, AT4G07840, ORC5, AT4G13990, AT4G12050, ERD2, AT5G35425, TRE1, AT1G26380, AT1G50920,
RRTF1, AT5G32470, AT2G16530, AT1G24657, AT1G64330, STOMAGEN, GN, LCR26, AT5G54531, PUM4, AT3G23970, AT3G15670, AT1G35200, CSLG2, AT5G28916, AT2G04033, AT5G39010, LCR27, AT5G33254, AT1G03982, AT4G37920, IRX9, AT1G36035, AT3G15570, AT4G39840,
AT3G05260, AT1G61310, SERK4, AT1G44150, WRKY40, AT5G17010, AT3G07570, AT5G65535, AT2G31540, AT4G14740, FLA1, AT1G43580, AT3G29220, AT2G11462, AT1G79120, AT3G20460, TPPC, CLPS3, AT5G21030, UBP12, AT5G25050, AT5G26690, RPS11-BETA, AT5G20030, AT5G54400,
TET9, AT5G66340, RHS14, AT4G14930, AT1G02260, AT4G03220, AT5G47620, GRP16, AT5G40270, AT4G23780, AT3G03030, AT4G23030, CYCD3;3, CUC2, AT3G47341, AT1G59710, AT1G56720, MYB11, AT5G40490, AT4G08134, LCR40, AT3G30150, AT2G37960, BGAL3, GR,
MYB85, AT4G05502, PHR1, bZIP70, CYP79C2, AT3G15518, AT1G61060, FAD6, CAMS1, AT3G44326, AT4G08680, AT5G06790, AT5G54095, SIB1, AT1G05894, AT1G18910, GAMMA CAL2, AT3G32925, CIPK8, AT4G19860, AT2G19420, EXO70G1, AT5G38930, AT3G22160, AUG1,
RABG3d, AT3G29725, EXL3, AT4G35850, AT4G23500, AT3G09000, SDR3, MIPS3, AT1G29850, AT3G33103, AT2G15560, AT3G53235, AT2G40070, AGP24, AT5G28143, AT3G28310, SIP1A, AT1G67400, AT4G05136, AT1G48490, GDU1, MIR399a, YUC11, AT2G20362, AT2G15128,
AT4G01170, WRKY51, AT4G06642, AT1G26290, DFD, AT3G43670, CLE17, AT5G28900, AT1G03440, AT4G09587, AT1G07728, NF-YA4, AT3G07270, AT5G28730, NRT1.6, AT2G17850, AT1G30320, ZIFL2, AT1G48590, PUM11, AT2G10340, AT1G77910, RGF7, AGL54, AT5G26960,
AT1G31500, emb2458, ARAD2, AT5G43105, PUB45, AT2G14835, AT4G39361, KIPK, AT1G51090, ORA59, AT3G28855, AT4G07662, AT3G25080, AT1G11090, AT3G06240, PSK5, AT3G27240, MYB66, AT5G09960, AT5G28641, AT3G10770, AT4G08820, AT1G32670, AT1G74510, CIPK17,
FBS3, AT1G17285, AT5G43830, AT1G02965, AT5G55508, AT4G04750, AT4G26210, PCS2, AT2G13463, RIPK, AT4G02190, Sadhu4-2, AT1G29520, AT3G29643, GYRB3, RBP47A, AT1G24095, AT3G50050, Hsp89.1, AT1G45760, AT1G21770, AT3G26720, AT2G18580, UPL7, AT1G65920,
AT1G61350, AT2G44820, UMAMIT25, AT1G22060, AT1G80970, AT5G46890, AT4G05076, ZW2, AT4G17690, AT3G62940, AT4G03530, UMAMIT8, AT5G41350, APRR4, AT5G47050, AT2G13623, AT5G54370, GA20OX3, BGLU46, AT1G05562, AT5G29015, AT3G17430, AT4G20210, AT5G02220, GSR 1,
AT2G28310, AT4G05280, AT4G06637, LAS, AT3G42280, AT2G27440, AT2G37050, AT1G09245, TIM9, AT5G24460, AT2G04490, VRN1, HPR3, AT5G21378, GT2, AT5G43550, AT3G11580, GRXS13, AT1G76720, AT4G25160, BIP2, PATL2, AT4G29030, MDH, EXO70H1,
AT4G12540, AT5G54360, AT3G21940, AT5G28052, AT2G40120, AT5G04090, AT2G16905, AT2G07020, SWEET1, AT2G25482, AT1G55280, AT3G02290, PTAC12, AT5G52760, NHL8, AT3G29560, SHB, AT4G33110, AT5G19485, ALDH10A8, CYP718, AT2G42390, AT5G37795, AT1G29620, AT3G50720,
AT1G26798, VPS24.2, AT4G26190, AT3G29774, AT5G07685, ERF14, GATB, AT2G25980, WAVH2, AT3G51110, ABCG15, MDHAR, AT1G66210, AT4G33700, PYD4, CID5, AT1G66880, AT5G43520, AT1G69080, ATRAD17, AT5G58160, AT3G10585, AT1G53640, AT5G67290, MIR867,
AT1G56480, AT5G47490, AT1G48250, AT3G21590, SAG20, TAFII15, AT5G54375, AT4G25672, AT4G16770, AT1G27530, AT2G12025, AT5G05280, AT1G74780, MYB30, sks7, CRT1, AT2G41410, AT1G79170, AT4G08091, ABCG39, ELF4-L3, UMAMIT19, AT1G21990, AT4G20480, AT1G77660,
AT1G66820, AT5G44417, AT1G64150, TAT3, PIRL5, AGL48, DOF4.3, AT1G56620, RBX1, AT3G59830, AT5G51520, GUS1, AT5G26640, FBS2, WRKY75, PERK7, AT5G43680, BIGYIN, AT4G03300, AT5G42635, DOF4.5, AT4G13450, AT4G24760, AT5G21105, AT4G35320,
AT4G07830, AT5G49334, MYB3R2, CDKD1;3, AT1G75970, ELIP1, RR12, ATOEP16-2, GATA27, MTM2, AT1G69760, SUS1, BRG1, AT1G48090, AT4G04423, AT1G70390, AT1G47705, CRK20, CYP71B37, PIP2A, AT5G40900, SULTR3;4, AT2G06390, AT3G29783, AT1G50380,
AT2G17970, AT4G27810, AT1G72530, AT4G13572, AT1G54980, AT1G66540, AT2G24625, RGP1, AT2G36860, AT1G48100, AT2G16592, OXS2, TRA2, HTA7, AT4G24300, CDS5, AN3, WES1, AT4G24290, AT1G59725, DIP2, COBL8, RTFL7, PUM15, AT3G09960,
EDS16, OFP15, NPC3, DIN11, AT2G15910, AT1G63470, LLG3, AT1G77810, AT3G44780, AT5G54420, NF-YC8, AT3G33163, AT4G25090, AT2G28730, NUDT6, PSBQ-2, AT2G40390, ELP6, AT2G34510, AT2G13970, AT2G47250, SP1L3, AT4G29650, ABCB23, AT3G30835,
AT4G12617, AT1G13340, AT4G30330, AT2G25800, AT2G42460, AT3G48205, AT2G02060, AT2G02870, AT2G43960, PPOX, AT2G14020, AT1G11590, AT3G11310, AT1G29210, AT4G08555, AT3G23350, AT5G48800, AT1G30130, TIM, AT2G22520, DRP5A, AT4G08310, AT2G38905, CYP94B1, AT3G26260,
CYCB2;1, AT5G02090, AT4G30880, AT1G81020, HCF243, AT4G28410, AT2G11485, AT1G54660, AT3G61980, AT5G55340, AT5G39581, AT5G30545, AT5G35890, CAX1, AT2G36724, SPS1, AT3G25240, AT5G18600, CML38, AT1G50390, LBD26, AT1G27690, AT2G01810, AT1G27640, emb1967,
AT3G59350, MYB24, AT1G33660, AT1G73320, AT1G36950, FUS6, AT2G18196, AT2G41080, PYK10, ACT3, AT5G08580, AT3G44117, AT5G57300, CYCD6;1, AT3G55665, AT5G23690, ABCG23, MPK2, DELTA-TIP, TLP2, AT5G32925, AT2G29995, AT1G06100, AT1G20875, AT3G43990,
SDT, NRPC2, ABCB18, AT1G53210, MLP423, AT2G43480, AT1G78260, AT3G58730, AT1G77150, AT5G35341, CYP79A3P, AT1G05290, AT5G28800, ENODL1, AT4G36610, AT5G46000, AT1G72780, CIP1, AT4G01960, AT1G22720, VTC2, ATK3, AT1G13310, AT5G38565, AT1G42710,
ACR3, AT4G09425, AT3G43528, CYP708A1, AGL99, AT3G29680, AT5G64552, AP4.3A, AT3G21960, LBD18, AT1G09310, SUC6, AT3G33595, AT5G08010, AT2G26690, AT1G58280, AT5G37478, AT1G57700, AT1G29640, AT4G21630, ATL15, AT3G05685, BPEp, IAA33, GLR1.4,
SSP, AT3G56220, SIP2;1, ATDOF4.2, AT5G03995, NAC044, AT1G72240, AT3G53390, ALY1, Hsp81.4, AT1G36700, AT5G38130, CPT, ORG1, AT5G27480, AT1G28180, AT4G13370, AT1G70750, AT3G11350, AT3G56810, AT3G11680, AT2G18070, AT3G43358, HTA13, AT4G19970,
AT4G37030, AT5G44005, AT1G17630, AT5G25570, TCP5, AT3G32465, AT2G10608, AT2G30670, AT1G69570, AT1G76954, SQD2, AT1G10310, CYP707A1, AT3G24180, GTR2, AT1G42703, AT2G38480, AT3G06410, AT4G32475, STOP1, AT4G33120, AT1G36350, TOM6, PEX10, HIPP21,
AT2G06290, UGT73B5, AT4G08280, AT1G13970, LCR55, AT1G75370, AT1G62420, emb1187, cPT8, AT5G38160, AT5G09890, FLA9, AT3G50990, AT2G16250, AT4G06674, AT5G66790, ABC4, AT3G04920, OLEO4, AT1G10350, AT2G17880, PIL5, PSS1, AT3G56570, AT2G47050,
AL3, MAP70-1, WRKY6, AT2G35250, AT2G14390, AT3G11420, GSTU5, AT5G16420, AT4G23432, HB23, VIM2, AT5G14770, AT3G12730, AT2G15870, AT4G36850, AT4G04130, GA20OX2, MAKR6, ARFD1A, SULTR2;1, AT2G17960, LEJ2, AT4G10800, AT5G32563, AT3G60690,
SON1, COP13, PGL1, AT5G26890, TKL, AT5G28220, SIP2, GSTU9, CYP705A4, AT2G04810, AT3G02125, AT5G45840, AT5G18450, AT5G34790, AT4G02660, AT5G26840, AT4G18150, AT5G65440, AT2G35613, AT1G10538, RD20, AT3G55870, LSMT-L, AT4G15970, AT2G33490,
RABA6a, PIRL1, AT4G17240, AT5G37290, AT5G44375, ZIP6, AT5G46710, AT2G28080, AT1G06580, AT4G06538, AT4G27280, AT1G76000, HMT3, AT1G44045, AT3G54570, MIR164c, AT1G18382, CPK29, AXR3, AT4G19670, AT4G13840, ROPGEF14, AT2G36690, ADT5, ATCSLB05,
AT2G24360, CYP78A6, HIPP20, UMAMIT6, UMAMIT17, AGL8, PME1, AT1G52270, AT5G36980, AT1G77145, AT2G28810, AT2G39445, AT3G14260, AT3G43726, UCH3, IIL1, AT5G28170, AT1G22882, PCR2, AT5G20885, AT5G41765, AT3G30760, PDIL2-2, AT2G13770, AZI1,
AT2G10990, OFP16, GT18, AATP1, AT2G20080, MYB86, DEL2, AT3G51325, AT3G17520, AT1G05870, AT1G66220, AT4G27740, AT5G16170, AT1G47980, AT1G70518, AT3G57950, GATA1, AT1G42120, AT2G39870, ACHT1, AT2G16410, AT1G31440, AT4G14160, SRS5, AT2G31141,
GLP8, AT1G13607, ZPR1, AT4G03816, AT5G57700, AT1G52211, AT1G48150, LBD41, ST4A, EDA5, AT5G04270, AT2G12461, AT3G05150, AT5G06610, MC3, AT1G43820, AT2G04920, AT5G30406, AT1G35700, AT5G46090, ATS, AT1G64142, ZIGA4, BRS1, AT2G46300,
LHY, AT2G43660, AT2G41830, AT5G60380, AT1G03590, AT3G44080, AT5G66860, AT1G73655, AT5G15265, UGT85A7, PnsL1, AT4G35270, PP2-B15, AT3G21338, AT2G16540, PTI1-4, AT2G38510, COL5, AT3G51890, AT4G04260, ZCF61, AT4G00170, SKdZeta, VAMP725, AT5G37475,
AT5G26345, AT5G28664, AT5G17730, AT1G31690, FRO4, AT5G45469, AT2G04260, AT3G15980, AT4G26060, CBSX6, AT5G22792, ORP1C, AT3G52561, FdC2, ARP6, AT4G28290, CA2, AT1G21525, AT5G38720, AT2G18370, PARP2, AT3G24230, AT1G09580, ARF22, BXL1,
AT2G27240, AT2G37730, BZIP25, AT1G22190, ERF6, CLC-C, AT5G65590, AT2G41270, AT4G17505, AT5G35688, WUS, CTF2B, AT3G30430, LCR86, AT5G05570, DTX35, AT1G65830, AT3G09510, SSL1, RABH1c, ENODL18, TBL43, AT2G14350, SUC7, CYP71A13,
AT1G64800, AT1G31850, AT4G23540, ALY2, PP2CA, OEP16-1, AT2G30230, AT3G55646, AT3G28040, AT5G62350, AT2G28320, MGT2, AT2G10520, WRKY56, AT1G78150, STK, NAI1, AT5G57100, HEMD, BPS1, FP3, SUVR2, AT4G15630, AT3G61170, AT4G39140,
AT5G62460, KUP9, AT5G25422, LPAT2, AT4G29250, AT3G14190, AT4G22870, AT5G51812, AT1G22065, NPC1, AT4G11870, ABCA4, MCT2, AT2G25690, STP9, AT5G36223, PPCK1, AT1G28190, AT5G49215, AT5G36280, AT3G29790, AT4G00960, AT1G43777, AT3G15380, AT5G01800,
AT2G43250, FPA, AT2G43420, AT5G28820, AT2G03250, RHA1, UBC18, AT3G55650, TGA1, AT2G07320, AT3G55590, AT1G68400, ELF5A-1, AT5G35526, AT1G06070, AT2G04540, VEP1, iqd9, AT3G46110, GA20OX4, E12A11, AVA-P4, OS9, AT3G44230, CSLA14,
AT2G18340, iqd2, AT5G05600, AT3G46500, GPAT3, AT1G64625, AT2G23870, WAT1, AT2G33250, NRT1.5, FUT10, BZIP60, AT1G79160, AT2G37140, AT4G02800, AT4G19730, AT1G10640, AT4G01245, AT3G42550, ABCG21, AT5G22860, AT1G26320, AT5G41580, BBX28, AT3G15690,
emb1507, WIP3, PSAK, ROP10, AT1G33700, AT4G14368, AT1G16858, AT3G40640, AT1G21380, AT3G26110, AT4G39955, AT4G10370, THAS1, AT5G17970, AT5G52270, AT2G28390, AT1G53040, AT4G05140, AT3G44620, ERD1, AT4G18380, AT2G12490, AT5G27280, AT4G04077, AT1G75800,
AOP2, AT1G51538, AT3G26340, AT5G12910, AT3G33575, AT1G08985, AT3G31422, AGP22, ATL8, MYB25, AT3G28900, AT5G25500, CIPK1, AT3G42390, AT1G30030, AT5G61100, AT5G37351, AGL20, AT5G43560, BGAL8, AT4G15150, AT5G24210, VIT1, AT2G37520, OPT1,
AT3G24068, AT4G18060, AT5G27920, AT2G46520, AT1G06250, ATB BETA, RAB8C, URO, AT1G30430, KAT2, IAA20, AT4G22090, CUL1, HSP60-2, AT1G73760, AT5G59450, AT4G39040, AT5G48500, LTPG1, AT3G01202, MAN2, AT3G24542, FRD3, AT3G16850, AT4G01910,
AT2G22380, AT2G11235, CYP714A1, VGT1, AT2G17442, ALF5, AT5G24740, AT1G35430, AT5G18015, AT1G69160, AT4G14226, AT5G38212, RAD51C, AT2G23300, AT1G49790, AT5G53144, AT5G38840, nPAP, AT1G47465, AT1G34530, ROC5, AT1G43040, ZF2, AT5G19880, AT4G05460,
AT1G71900, MTSSB, AT3G56260, AT5G62360, QRT1, UMAMIT21, AT1G27490, FMO, AT2G26215, AT1G24733, AT1G34380, WOX5, AT1G08910, AT1G80520, EFR, ERF1, EML1, AT1G75550, AT5G41840, UGT85A2, AT1G53190, AT2G06170, AT3G21360, AT2G11778, AT4G16745,
MUM2, AT5G40720, AT2G18420, AT4G03824, AT1G10150, AT3G42710, AT1G72416, AT1G29200, AT2G41231, AT5G48490, SEN1, AT1G69890, AT2G46662, XBAT32, AT1G04030, AT1G55805, AT3G58640, AT1G77160, SIP1, AT2G02170, AT2G26050, ATSIK, AT5G44578, ABCG37, AT1G06645,
AT2G25737, PROPEP1, AT5G66370, AT5G24940, AT3G44270, YUC6, AT5G23970, AT2G12408, RBP45B, AT5G46680, AT1G80540, OPT9, AT3G29727, AT1G18980, PIN3, RTE1, AT5G33310, AT1G08580, PYL5, AT1G63920, AT1G19968, PSK2, PAT1, SAR1, SK16,
RIE1, NAC006, AT3G01705, AT5G03110, AT1G33300, AT5G38780, SDR4, AT4G11910, AT5G21110, HTB9, UMAMIT22, DCF, RCAR1, AT1G55590, TTN7, AT4G11450, AT5G64550, AT2G41905, GDU4, AT3G56310, AT1G51350, AT2G33520, AT1G02060, AT2G17860, AT3G33169,
MGDC, SAPX, AT4G02555, MED8, AT5G64460, GAE2, BGLU22, AT2G04070, EXPB1, PLR1, AT3G24150, AT3G01322, AT3G30745, AT1G43195, ASD2, AT5G40860, AT4G36945, EMF1, AT3G28280, AT3G48980, CRF2, AT5G41490, AT5G52610, EMB3127, AT5G40110,
AT5G43415, CESA5, AT1G66620, AGL26, LGT8, AT4G06566, AT1G65550, AT1G32690, EDA12, AT1G68200, AT4G28397, AT5G36226, AT2G14285, CYP79A2, AT5G01320, UBC22, SPCH, AT5G27990, CYP702A6, AT4G13320, AT1G35740, CIPK7, ACA2, ARGOS, AT1G48953,
AT3G23550, AT2G43445, HIPP22, AT5G48175, AT5G28710, AT3G59240, AT1G76800, JLO, AT1G35516, AT1G52210, ATCAD4, AT4G20820, AT3G23840, AT5G01849, CYP5, ATM2, CAM6, AT1G32720, AT1G05805, AT3G16670, TCTP, AT1G49570, BBX14, BKI1, AT1G14688,
RLP5, AT1G09660, AT1G23910, AT4G16680, AT5G18460, RGP5, AT3G52550, AT1G32110, AT5G40000, AT5G52140, AT1G15130, AT1G59930, WAKL1, UGT74F2, AT2G05820, AT1G27540, AT5G34831, AT3G26590, AT1G02080, AT2G16535, AT5G49800, AT4G16765, AT3G28830, HDA7, AT4G33800,
DLAH, CRF10, ABCG40, VOZ1, AT3G46700, AT3G31420, AT1G27210, AT2G23330, AT2G04280, AT1G68552, AT4G27840, AT1G36622, PRB1, AT1G43840, JAZ8, AT5G35405, AT2G01410, AT3G44590, AT1G58235, AT1G75810, AtRZ-1c, ARGAH1, AT1G68140, RABA5d, AT1G42570,
AST91, emb2739, AT4G17790, UBC14, AT2G24205, NUDT9, PREP2, AT5G28210, NUDT11, AT2G32160, VLN1, AT1G35242, AT4G37810, AT4G08135, AT2G03700, AT1G62480, MYB12, RPL, AT3G44955, AT5G44050, AT5G05910, AT5G17720, AT3G48940, NF-YB1, REM22,
AT2G14110, ALS3, AT5G22044, AT1G27100, GRH1, AT5G09840, NLM1, TPR7, AT3G32180, AT1G22630, AT3G29033, AT4G06650, FKGP, MYB73, AT3G33004, PRA7, AT1G35461, AT2G39270, AT5G41890, AT3G20510, JAZ3, AT4G18440, IDD11, AT2G38250, AT1G76994,
PUM13, AT1G01150, ATCOAE, AT2G12470, CID13, FBS4, AT2G14045, ERA1, AT3G23180, AT3G42433, AT4G33145, EXO70H8, AT1G30200, AT4G27870, AT3G21010, AT2G03958, AT1G12938, AT3G43572, SDHAF2, GRP17, RTFL2, AT1G62240, AT5G27238, AT1G58220, SNRK2.9,
AT3G48209, UTR3, AT5G40460, AT3G26265, AT3G43070, AT3G57210, AT5G51380, AT3G16840, SERAT1;1, TPPE, AT3G54000, NATA1, AT5G19050, ABCB4, SCPL27, SMB, LCR34, AT5G60090, AT3G57450, AT4G08455, AT1G64870, AT5G53620, AT2G21930, AT3G49490, LOS1,
AT4G15061, AT2G16290, AT2G21570, CPN10, PG2, SUN1, WAG1, AT5G38005, AT3G12450, AT2G18630, AT1G74290, AT5G25170, PP2C74, NUDT17, AT2G37670, AT4G05630, AT4G07425, HAT22, AT4G38080, UMAMIT36, AT5G40470, MYB2, AT4G06585, AT1G13605, AT5G17560,
LACS4, AT1G17400, AT4G15610, AT2G12385, AT5G24170, AT3G58570, LHCB3, BLH1, AT3G08840, AT1G07940, AT4G32610, SWEET12, PEPR2, AT5G22550, AtIPCS1, AT1G47946, AT5G35076, MTHFR2, AT5G14710, HAM2, PIN1, AT5G20050, SPPL2, AT1G69190, AT3G50320,
MIF3, AT5G05350, AT5G25990, FT, AT4G33666, AT1G64340, AAE12, AT5G28672, AT5G39880, SCRL23, AT5G50370, CYP710A1, RGA1, BLH7, GATL3, AT4G33710, scpl47, LBD25, AT4G01610, AT5G17350, AT5G45780, LBD23, CAM5, CYP86C1, AT4G15460,
PSAD-1, LOG2, SRS2, FAS1, CYP71B22, MIR168b, AT5G15320, AT1G34315, AtCDC48C, AT3G09375, AT3G18870, AT5G44220, AT3G22850, AT5G55460, AT4G27850, WRKY35, AT4G14780, ZIP3, AT4G06639, AT3G29032, MPK20, AT4G04632, AT3G45243, AT5G40700, AT5G52390,
CRK13, ABCG17, BAS1, AT5G28671, AT1G32580, AT4G30350, DUF6, AT5G14690, AT3G23260, AT2G22426, AT1G65210, AT5G45640, GDH1, AT2G22807, CCX4, AT5G01260, BG5, AT1G20735, LAS1, AT1G27020, AT3G55760, LCR16, RUXF, AT3G24130, AT2G37600,
AGD13, AT1G35537, EDA8, AT2G44370, HB5, AT1G03810, AT5G05030, AT3G47010, RR1, AT1G52320, SPS2F, AT5G28465, AT1G65365, YLS7, AT1G26860, AT3G44205, AT4G19430, AT1G43005, PMEI1, PCS1, AT2G10237, ABCB9, AT4G24840, AT5G67610, RBP47C,
AT4G25770, AT4G22740, PKR2, AT3G32425, AT2G17115, AT1G74150, AT1G71528, AHL19, NHL25, SAUR9, AT1G18760, AT1G66020, AT5G42010, AT3G22020, AT2G13910, AT5G29040, cPT9, AT2G46550, AT4G19500, AT3G42714, CPK14, WRKY13, ZIF1, AT2G12410, AT5G14700,
AT2G16710, ESR1, AT1G64563, AT5G47980, AT4G17940, AT1G32740, AT5G52990, AT5G17200, AT2G40910, AT2G12660, AT1G34042, TCP4, AT5G15610, AT3G02890, AT3G60110, CYCA2;3, TBL24, AT5G42770, AT2G19140, AT2G12640, AT3G29050, AT3G60647, OFP4, MAKR5, CML41,
AT2G37120, AT1G66855, MEA, AT1G28447, AT5G06050, AT2G05970, AT5G39000, AT1G18470, AT1G34750, AT5G59055, AT2G06906, AT1G71970, CLE2, MYB68, LBD2, PDLP2, AT2G20420, GRF9, AT5G24318, PTR5, HAM3, AT5G44550, OBF5, TBL11, ABCG1,
AT1G10120, AT3G28870, LST8-2, AT1G67240, AT5G02025, AT1G21327, AT3G24120, AT2G37950, ASP4, GSA2, AT3G01340, AT2G34120, WIH2, RAB18, ACS2, AT3G15830, AT5G39850, AT1G01305, MEE3, ACDO1, AT3G54100, AT5G22890, AT2G35830, PGSIP7, AT1G49990,
AT4G10170, AT3G24460, AT3G33136, AT5G51560, AT5G03610, AKR4C8, AT1G51990, GulLO6, AT5G46600, FAH1, UGE3, AT5G67540, WRKY62, EXP26, AT1G47740, XTH15, AT3G59750, AT1G20550, AT1G52990, AT59, AT3G10195, WRKY47, AT1G56145, AT4G37080, AT3G24760,
MBD6, HAM1, TTG1, ORP1B, BGLU33, AT5G13250, AT1G14130, AT2G07789, AT4G24060, AT2G33890, AT4G16200, AT4G29240, ATG18H, MYB36, AT5G52890, AT4G39360, PARVUS, NAC1, AT1G60545, AT3G44220, BOP1, WRKY31, AT5G25420, AT2G40770, AT4G08395,
AT1G42200, MYB6, GATA16, AT4G23740, AT1G34405, AT1G53180, AT3G22072, WIP5, IDL1, ARAD1, AT1G31940, AT5G35348, AT3G44980, AT2G02330, TGA10, AT1G60580, AT4G08035, AT1G62075, DOX1, SUC1, TPS9, ATL6, OCT2, PKL, AT2G16610,
AT2G24170, AT4G02487, AT5G27900, AT1G21520, AT2G34160, APRL6, AT5G16160, EIN3, MLO6, AT1G60150, AT3G43126, AT5G45790, CYP82F1, TMKL1, CHR34, AT3G48510, AT4G21902, AT3G14025, CYP90D1, FAR4, AT5G15950, AT4G25020, AT3G50180, AT1G19000, AT2G10500,
BHLH100, AT4G16260, cdc2cAt, AT3G51135, AT3G20650, AT4G09647, AT5G26015, IAA28, AT4G26940, AT5G39995, SWEET16, CYP705A5, AT3G46800, M17, AT3G29647, AT5G30390, AT3G05525, AT2G10537, AT2G03570, MES11, AT2G09388, AT3G62900, AT1G33430, AT4G29930, AT5G26630,
AT4G05170, LCR18, PERK4, AT4G07540, HO2, AT5G63180, APX5, AT1G44020, AT2G42730, CYP71B25, PSAH-1, AT2G28540, AT1G64590, FMO GS-OX4, AT3G55930, AT5G65100, AT2G36940, SEX4, AT1G71690, AT1G28120, AT5G48550, ABIL3, AT5G28655, AT5G44680, AT3G18460,
NTMC2T6.1, AT3G13950, SOM, RLP4, AT4G11790, AT3G14820, HON5, AT5G64710, SKIP2, AT5G15050, PHO1, AT2G21000, AT1G74330, AT1G11070, NUC, AT3G26490, AT1G53760, GLK2, AT3G25700, AT5G38595, AT3G60520, AT5G44582, AT3G33058, LBD32, VEL2,
AT3G56900, AT1G53620, DiT1, AT3G62336, AT3G27884, AT4G15040, SIR, AT5G55660, TPPH, AT3G49210, AT3G28270, WLIM2a, AT1G50730, CKS, AT3G21690, AT5G54100, AT3G05450, TBL36, HAI3, AT5G56325, GAMT2, AT2G13665, AT2G25220, AT2G14290, WIP2,
AT1G36078, P5CS2, AT4G34560, AT1G34320, AT2G21110, AT4G23364, AT4G16830, AT3G26050, ADAP, ROPGEF5, AT1G12730, AT5G60160, AT5G52055, HK5, AT4G26380, AT2G29340, AT1G69860, AT3G61300, RBOH F, AT1G72490, SPS2, COBL5, AT2G24791, AT1G58245, AT1G12590,
RLK902, AT1G35183, AT3G49930, PCK2, MYB57, APL, AT3G07320, IBM1, AT2G09850, AT5G50360, AT2G33710, AT2G24550, AT4G23860, AT4G39820, AT1G29020, ROP9, AT3G46382, FRU, AT1G16230, AT3G31990, AT1G78110, AT5G08139, ARF20, AT2G02840, BGLU44,
AT4G10500, AT4G16640, AT5G27700, MS2, AT3G19663, SPT, GSTU8, AT4G08406, AT1G72590, SLD1, AT3G47040, AT1G47317, AT4G07521, TAP46, AT1G06510, ATCHR12, AT5G50460, AT1G42310, CBL7, AT2G15750, NTMC2T2.1, UMAMIT43-psi, SGF29a, AT4G19239, ECT8,
SK32, AT3G44120, AT5G37620, AT2G39040, ETT, AT1G67720, AT1G79070, AT2G03860, AT5G62890, AT2G07310, AIB, AT1G36490, SnRK1.3, AT4G15730, AT2G01973, AT1G67700, TBL26, DD18, AT2G09953, PHT1;2, AT5G65533, AT2G32360, CSY3, AT5G45560, PTAC13
